Set: myelencephalon
Species: Homo sapiens
Database: Harmonizome dataset TISSUES Curated Tissue Protein Expression Evidence Scores
Description: The posterior part of the developing vertebrate hindbrain or the corresponding part of the adult brain composed of the medulla oblongata. (BRENDA Tissue and Enzyme Source Ontology, BTO_0000758)
Set type: tissue
Association: protein-tissue associations by integrating evidence from manual literature curation
Measurement: association by literature curation

Genes (8):
CPA5 DDX25 MAPK15 MRTFB PHOSPHO1 PRDX5 SIRPD SNRPD1
